D VITAMIN
Homo sapiens, Harmonizome dataset DGIdb Drug Targets 2026

Link: https://dgidb.org/results?searchType=drug&searchTerms=D VITAMIN
Set type: drug
Association: protein-drug associations by data aggregation and curation
Measurement: association by data aggregation

Genes (15):
GTF2B, PHEX, PTPRZ1, IFI27, ICAM3, HMOX1, CYP24A1, GC, IL1R1, GCG, FCGR3B, FAS, BGLAP, CASR, VDR
